# pupal endocuticle

Organism: Drosophila melanogaster
Source: Alliance of Genome Resources curated wild-type expression

The middle layer of the procuticle of the pupa, that forms after the pupal molt. It is composed of chitin, and it has a lighter pigmentation and less dense structure than the exocuticle. This layer is only found in pupa.

Genes expressed here (1):
- plx (pollux): (embryonic stage, immunohistochemistry) PMID:8654926

Identifier: FBbt:00004974
Parent terms: is a cuticle layer; part of procuticle; part of pupal cuticle
